Organism: Mus musculus
Source: Alliance of Genome Resources disease annotations
Evidence codes: IEA electronic annotation

Associated genes (84):
- Adra2a (adrenergic receptor, alpha 2a): implicated via orthology, IEA based on ADRA2A (Hsa)
- Rptor (regulatory associated protein of MTOR, complex 1): implicated via orthology, IEA based on RPTOR (Hsa)
- Creb1 (cAMP responsive element binding protein 1): marker via orthology, IEA based on CREB1 (Hsa)
- Oprm1 (opioid receptor, mu 1): implicated via orthology, IEA based on OPRM1 (Hsa)
- Tph1 (tryptophan hydroxylase 1): implicated via orthology, IEA based on TPH1 (Hsa)
- Th (tyrosine hydroxylase): implicated via orthology, IEA based on cat-2 (Cel)
- Tlr3 (toll-like receptor 3): marker via orthology, IEA based on TLR3 (Hsa)
- Cacna2d4 (calcium channel, voltage-dependent, alpha 2/delta subunit 4): implicated via orthology, IEA based on unc-36 (Cel)
- Chrna4 (cholinergic receptor, nicotinic, alpha polypeptide 4): implicated via orthology, IEA based on CHRNA4 (Hsa)
- Cyp2b10 (cytochrome P450, family 2, subfamily b, polypeptide 10): implicated via orthology, IEA based on CYP2B6 (Hsa)
- Chrna7 (cholinergic receptor, nicotinic, alpha polypeptide 7): implicated via orthology, IEA based on acr-11 (Cel), acr-15 (Cel), acr-16 (Cel), acr-19 (Cel), acr-
- Hcrt (hypocretin): marker via orthology, IEA based on HCRT (Hsa)
- Ankk1 (ankyrin repeat and kinase domain containing 1): implicated via orthology, IEA based on ANKK1 (Hsa)
- Cacna2d3 (calcium channel, voltage-dependent, alpha2/delta subunit 3): implicated via orthology, IEA based on unc-36 (Cel)
- Nrg1 (neuregulin 1): implicated via orthology, IEA based on NRG1 (Hsa)
- Apc2 (APC regulator of WNT signaling pathway 2): implicated via orthology, IEA based on APC2 (Hsa)
- Pomc (pro-opiomelanocortin-alpha): implicated via orthology, IEA based on POMC (Hsa)
- Comt (catechol-O-methyltransferase): implicated via orthology, IEA based on COMT (Hsa)
- Nts (neurotensin): implicated via orthology, IEA based on Nts (Rno)
- Chrna6 (cholinergic receptor, nicotinic, alpha polypeptide 6): implicated via orthology, IEA based on CHRNA6 (Hsa)
- Drd2 (dopamine receptor D2): implicated via orthology, IEA based on DRD2 (Hsa), dop-2 (Cel); IEA based on DRD2 (Hsa)
- Slc1a2 (solute carrier family 1 (glial high affinity glutamate transporter), member 2): implicated via orthology, IEA based on Slc1a2 (Rno)
- Trpc7 (transient receptor potential cation channel, subfamily C, member 7): implicated via orthology, IEA based on trp-1 (Cel)
- Npy2r (neuropeptide Y receptor Y2): implicated via orthology, IEA based on NPY2R (Hsa)
- Cyp2a12 (cytochrome P450, family 2, subfamily a, polypeptide 12): implicated via orthology, IEA based on CYP2A6 (Hsa)
- Nr3c1 (nuclear receptor subfamily 3, group C, member 1): implicated via orthology, IEA based on NR3C1 (Hsa)
- Bdnf (brain derived neurotrophic factor): marker via orthology, IEA based on Bdnf (Rno)
- Htr1b (5-hydroxytryptamine (serotonin) receptor 1B): implicated via orthology, IEA based on HTR1B (Hsa)
- Slc7a11 (solute carrier family 7 (cationic amino acid transporter, y+ system), member 11): marker via orthology, IEA based on Slc7a11 (Rno)
- Gdnf (glial cell line derived neurotrophic factor): marker via orthology, IEA based on Gdnf (Rno)
- Cyp2a5 (cytochrome P450, family 2, subfamily a, polypeptide 5): implicated via orthology, IEA based on CYP2A6 (Hsa)
- Chrnb4 (cholinergic receptor, nicotinic, beta polypeptide 4): implicated via orthology, IEA based on CHRNB4 (Hsa)
- Oprl1 (opioid receptor-like 1): implicated via orthology, IEA based on Oprl1 (Rno)
- Lcp1 (lymphocyte cytosolic protein 1): implicated via orthology, IEA based on LCP1 (Hsa)
- Il1rn (interleukin 1 receptor antagonist): implicated via orthology, IEA based on IL1RN (Hsa)
- Cyp2b13 (cytochrome P450, family 2, subfamily b, polypeptide 13): implicated via orthology, IEA based on CYP2B6 (Hsa)
- Cyp2a22 (cytochrome P450, family 2, subfamily a, polypeptide 22): implicated via orthology, IEA based on CYP2A6 (Hsa)
- Cyp2b23 (cytochrome P450, family 2, subfamily b, polypeptide 23): implicated via orthology, IEA based on CYP2B6 (Hsa)
- Npy1r (neuropeptide Y receptor Y1): implicated via orthology, IEA based on NPY1R (Hsa)
- Chrm5 (cholinergic receptor, muscarinic 5): implicated via orthology, IEA based on CHRM5 (Hsa)
- Chrna5 (cholinergic receptor, nicotinic, alpha polypeptide 5): implicated via orthology, IEA based on CHRNA5 (Hsa)
- Plcb4 (phospholipase C, beta 4): implicated via orthology, IEA based on egl-8 (Cel)
- Cck (cholecystokinin): implicated via orthology, IEA based on CCK (Hsa)
- Rabep2 (rabaptin, RAB GTPase binding effector protein 2): marker via orthology, IEA based on Rabep2 (Rno)
- Pnoc (prepronociceptin): marker via orthology, IEA based on Pnoc (Rno)
- Ntrk2 (neurotrophic tyrosine kinase, receptor, type 2): marker via orthology, IEA based on Ntrk2 (Rno) | implicated via orthology, IEA based on NTRK2 (Hsa)
- Ttc12 (tetratricopeptide repeat domain 12): implicated via orthology, IEA based on TTC12 (Hsa)
- Chrna3 (cholinergic receptor, nicotinic, alpha polypeptide 3): implicated via orthology, IEA based on CHRNA3 (Hsa)
- Chrnb3 (cholinergic receptor, nicotinic, beta polypeptide 3): implicated via orthology, IEA based on CHRNB3 (Hsa)
- Nrxn3 (neurexin III): implicated via orthology, IEA based on NRXN3 (Hsa)
- Galr1 (galanin receptor 1): implicated via orthology, IEA based on GALR1 (Hsa)
- Htr3a (5-hydroxytryptamine (serotonin) receptor 3A): implicated via orthology, IEA based on HTR3A (Hsa)
- Htr2c (5-hydroxytryptamine (serotonin) receptor 2C): implicated via orthology, IEA based on Htr2c (Rno)
- Htr1a (5-hydroxytryptamine (serotonin) receptor 1A): marker via orthology, IEA based on Htr1a (Rno)
- Egfr (epidermal growth factor receptor): marker via orthology, IEA based on Egfr (Rno)
- Gabbr1 (gamma-aminobutyric acid type B receptor subunit 1): implicated via orthology, IEA based on GABBR1 (Hsa)
- Chrna9 (cholinergic receptor, nicotinic, alpha polypeptide 9): implicated via orthology, IEA based on acr-21 (Cel)
- Slc6a3 (solute carrier family 6 (neurotransmitter transporter, dopamine), member 3): implicated via orthology, IEA based on SLC6A3 (Hsa)
- Cyp2a4 (cytochrome P450, family 2, subfamily a, polypeptide 4): implicated via orthology, IEA based on CYP2A6 (Hsa)
- Ddc (dopa decarboxylase): implicated via orthology, IEA based on DDC (Hsa); IEA based on bas-1 (Cel)
- Arrb2 (arrestin, beta 2): implicated via orthology, IEA based on ARRB2 (Hsa)
- Drd4 (dopamine receptor D4): implicated via orthology, IEA based on DRD4 (Hsa)
- Apbb1 (amyloid beta precursor protein binding family B member 1): implicated via orthology, IEA based on APBB1 (Hsa)
- Trpc3 (transient receptor potential cation channel, subfamily C, member 3): implicated via orthology, IEA based on trp-1 (Cel)
- Trpc5 (transient receptor potential cation channel, subfamily C, member 5): implicated via orthology, IEA based on trp-2 (Cel)
- Rapgef3 (Rap guanine nucleotide exchange factor (GEF) 3): implicated via orthology, IEA based on RAPGEF3 (Hsa)
- Cacna2d2 (calcium channel, voltage-dependent, alpha 2/delta subunit 2): implicated via orthology, IEA based on unc-36 (Cel)
- Trpc6 (transient receptor potential cation channel, subfamily C, member 6): implicated via orthology, IEA based on trp-1 (Cel)
- Ncam1 (neural cell adhesion molecule 1): implicated via orthology, IEA based on NCAM1 (Hsa)
- Trpc1 (transient receptor potential cation channel, subfamily C, member 1): implicated via orthology, IEA based on trp-2 (Cel)
- Grin2b (glutamate receptor, ionotropic, NMDA2B (epsilon 2)): implicated via orthology, IEA based on GRIN2B (Hsa)
- Htr2a (5-hydroxytryptamine (serotonin) receptor 2A): implicated via orthology, IEA based on Htr2a (Rno); IEA based on HTR2A (Hsa)
- Grm5 (glutamate receptor, metabotropic 5): implicated via orthology, IEA based on GRM5 (Hsa)
- Cyp2b19 (cytochrome P450, family 2, subfamily b, polypeptide 19): implicated via orthology, IEA based on CYP2B6 (Hsa)
- Gabbr2 (gamma-aminobutyric acid type B receptor subunit 2): implicated via orthology, IEA based on GABBR2 (Hsa) | marker via orthology, IEA based on Gabbr2 (Rno)
- Cyp2b9 (cytochrome P450, family 2, subfamily b, polypeptide 9): implicated via orthology, IEA based on CYP2B6 (Hsa)
- Pdyn (prodynorphin): marker via orthology, IEA based on Pdyn (Rno)
- Trpc4 (transient receptor potential cation channel, subfamily C, member 4): implicated via orthology, IEA based on trp-2 (Cel)
- Fos (Fos proto-oncogene, AP-1 transcription factor subunit): marker via orthology, IEA based on FOS (Hsa), Fos (Rno)
- Cacna2d1 (calcium channel, voltage-dependent, alpha2/delta subunit 1): implicated via orthology, IEA based on unc-36 (Cel)
- Rad52 (RAD52 homolog, DNA repair protein): implicated via orthology, IEA based on RAD52 (Hsa)
- Fosb (Fos B proto-oncogene, AP-1 transcription factor subunit): marker via orthology, IEA based on Fosb (Rno)
- Drd3 (dopamine receptor D3): implicated via orthology, IEA based on dop-2 (Cel)
- Fignl1 (fidgetin-like 1): implicated via orthology, IEA based on FIGNL1 (Hsa)

Disease: nicotine dependence
A substance dependence that is characterized by a physical dependence on nicotine.
Identifier: DOID:0050742
Synonyms: Nicotine Use Disorder; Tobacco Dependence; tobacco use disorder
Parent terms: is a substance dependence
